Organism: Saccharomyces cerevisiae S288C
Source: Saccharomyces Genome Database phenotype annotations

Genes whose perturbation gives this phenotype (3):
- CTT1 (catalase T): null, classical genetics, slight increase in resistance to EtHg relative to wt with an IC50 of 0.65 μM PMID:31672467
- GSH1 (glutamate--cysteine ligase): null, classical genetics, slight increase in resistance to EtHg relative to wt with an IC50 of 0.67 μM PMID:31672467
- PRX1 (thioredoxin peroxidase PRX1): null, classical genetics, slight increase in resistance to EtHg relative to wt with an IC50 of 0.67 μM PMID:31672467

Phenotype: resistance to chemicals: increased (ethylmercuric chloride)
Parent terms: is a resistance to chemicals: increased
